RESERPINE
Homo sapiens, Probes & Drugs

Targets (51):
- ABCB1 (ATP binding cassette subfamily B member 1): biochemical pActivity 6.26; cellular pActivity 5.49
- ABCB11 (ATP binding cassette subfamily B member 11): biochemical pActivity 5.08; cellular pActivity 5.04
- ABCB1A: cellular pActivity 5.39
- ABCB1B: cellular pActivity 4.75
- ABCC2 (ATP binding cassette subfamily C member 2): cellular pActivity 4.17
- ABCG2 (ATP binding cassette subfamily G member 2 (JR blood group)): biochemical pActivity 4.9; cellular pActivity 4.76
- ACHE (acetylcholinesterase (Yt blood group)): biochemical pActivity 5.77
- ADORA3 (adenosine A3 receptor): biochemical pActivity 4.66
- ADRA1A (adrenoceptor alpha 1A): biochemical pActivity 4.92
- ALDH1A1 (aldehyde dehydrogenase 1 family member A1): biochemical pActivity 4.55
- ALOX15 (arachidonate 15-lipoxygenase): biochemical pActivity 4.7
- BCHE (butyrylcholinesterase): biochemical pActivity 5.55
- BIRC5 (baculoviral IAP repeat containing 5): binding agent
- BLM (BLM RecQ like helicase): biochemical pActivity 4.75
- CACNA1C (calcium voltage-gated channel subunit alpha1 C): biochemical pActivity 5.05
- CASP1 (caspase 1): biochemical pActivity 5.1
- CASP7 (caspase 7): biochemical pActivity 5.1
- CHRM1 (cholinergic receptor muscarinic 1): biochemical pActivity 5.15
- CYP3A4 (cytochrome P450 family 3 subfamily A member 4): biochemical pActivity 5.45
- FBXO3 (F-box protein 3): biochemical pActivity 4.9
- GMNN (geminin DNA replication inhibitor): biochemical pActivity 4.95
- HBB (hemoglobin subunit beta): biochemical pActivity 4.5
- HSD17B10 (hydroxysteroid 17-beta dehydrogenase 10): biochemical pActivity 4.6
- KCNH2 (potassium voltage-gated channel subfamily H member 2): biochemical pActivity 5.83
- KDM4E (lysine demethylase 4E): biochemical pActivity 4.68
- KMT2A (lysine methyltransferase 2A): biochemical pActivity 4.9
- L3MBTL1 (L3MBTL histone methyl-lysine binding protein 1): biochemical pActivity 4.55
- LEF: biochemical pActivity 4.8
- LMNA (lamin A/C): biochemical pActivity 4.75
- MAPK1 (mitogen-activated protein kinase 1): biochemical pActivity 5.1
- MAPT (microtubule associated protein tau): biochemical pActivity 4.82
- MEN1 (menin 1): biochemical pActivity 4.9
- NFO: biochemical pActivity 5.2
- NORA: biochemical pActivity 5.05
- NPSR1 (neuropeptide S receptor 1): biochemical pActivity 5.0
- OPRK1 (opioid receptor kappa 1): biochemical pActivity 4.93
- OPRM1 (opioid receptor mu 1): biochemical pActivity 5.42; cellular pActivity 5.57
- PMP22 (peripheral myelin protein 22): biochemical pActivity 4.32
- POLB (DNA polymerase beta): biochemical pActivity 4.5
- PTGS1 (prostaglandin-endoperoxide synthase 1): biochemical pActivity 4.73
- PTPN11 (protein tyrosine phosphatase non-receptor type 11): biochemical pActivity 5.35
- SCN1A (sodium voltage-gated channel alpha subunit 1): biochemical pActivity 5.8
- SCN2A (sodium voltage-gated channel alpha subunit 2): biochemical pActivity 5.8
- SCN3A (sodium voltage-gated channel alpha subunit 3): biochemical pActivity 5.8
- SLC18A1 (solute carrier family 18 member A1): inhibitor; biochemical pActivity 7.45; cellular pActivity 7.3
- SLC18A2 (solute carrier family 18 member A2): inhibitor; biochemical pActivity 7.9; cellular pActivity 7.84; drug target
- SLC29A1 (solute carrier family 29 member 1 (Augustine blood group)): biochemical pActivity 4.54
- SLC6A2 (solute carrier family 6 member 2): biochemical pActivity 4.87
- SLC6A3 (solute carrier family 6 member 3): biochemical pActivity 4.71
- THPO (thrombopoietin): biochemical pActivity 4.5
- TSHR (thyroid stimulating hormone receptor): biochemical pActivity 4.8
